Disease: autosomal recessive chronic granulomatous disease 5
Species: Danio rerio
Database: Alliance of Genome Resources disease annotations
Description: A chronic granulomatous disease characterized by autosomal recessive inheritance that has material basis in mutation in the CYBC1 gene on chromosome 17q25.
Identifier: DOID:0070368
Synonyms: CGD5; chronic granulomatous disease due to CYBC1 deficiency
Parent terms: is a autosomal recessive disease; is a chronic granulomatous disease
Evidence codes: IEA electronic annotation

Associated genes (1):
- cybc1 (cytochrome b-245 chaperone 1): implicated via orthology, IEA based on CYBC1 (Hsa)
